Organism: Homo sapiens
Source: miEAA, miRBase Seed family mature

microRNAs (1):
hsa-miR-3907

microRNA set: GGUGCUC
